Organism: Homo sapiens
Source: Human Reference Atlas ASCT+B tables
Organ: lung

Gene markers (9):
- BANK1 (B cell scaffold protein with ankyrin repeats 1)
- DERL3 (derlin 3)
- MZB1 (marginal zone B and B1 cell specific protein)
- CORO1A (coronin 1A)
- MS4A1 (membrane spanning 4-domains A1)
- CD38 (CD38 molecule)
- PTPRC (protein tyrosine phosphatase receptor type C)
- CD53 (CD53 molecule)
- SDC1 (syndecan 1)

Protein markers (3):
CD19 MS4A1 PTPRC

Cell type: plasma cell, lung
Located in: immune system of respiratory tract
